axonal transport of mitochondrion
Danio rerio, FishEnrichr library Phenotype GeneRIF Predicted zscore

Set type: genes predicted for the term from their co-expression with genes already linked to it

Genes (50):
adarb1a adcyap1b apc appa appb atp6ap2 bhlhe41 camk2n1a cdk5r1b celf2 clstn1 cntn1b cplx2a dkk3a dmxl2 epha4b fez1 fzd3a gnb5b gpr151 hipk2 hsp70.3 hsp90aa1.2 kidins220b kif1b
ldb2a lgr4 lhx9 lurap1 msi2b ndrg4 nr5a1a nsfa ntrk2b onecut1 pcdh15a per2 plxna3 popdc2 pth4 rxfp1 sema6a sim1a slc4a3 snap25a stmn4 sult4a1 tcf7l2 zic1 zic3
